HOXC12
Homo sapiens, miEAA, miRTarBase mature

microRNAs (2):
- hsa-miR-7-5p
- hsa-miR-9-5p
